GOBP_PROGRAMMED_CELL_DEATH_INVOLVED_IN_CELL_DEVELOPMENT
Mus musculus, MSigDB 2026.2.Mm, GO biological process

programmed cell death involved in cell development

Exact source: GO:0010623

Members (20):
Il1a, Fasl, Ntrk1, Slc4a7, Casp2, Kitl, Prkdc, Kit, Bhlhe23, Casp4, Tmem215, Casp6, Rhox5, Il1b, Fgf2, Bdnf, Bcl2, Bax, Dnase1l3, Cntf
